SMC3 (Homo sapiens): relations recorded in curated interaction databases

SMC3 interacts with AATF (BioGRID) [PMID 31363146]; ACTB (BioGRID) [PMID 31010829]; ADAR (BioGRID) [PMID 31010829]; AIRE (BioGRID) [PMID 20085707, 27365398]; AKAP9 (IntAct/BioGRID) [PMID 30021884]; ALB (BioGRID) [PMID 31010829]; ANKK1 (BioGRID) [PMID 31010829]; ANKRD11 (BioGRID) [PMID 31010829]; ANKRD28 (IntAct/BioGRID) [PMID 24255178]; ANKRD55 (BioGRID) [PMID 31620119]; ANXA2 (BioGRID) [PMID 31010829]; APC (IntAct/BioGRID) [PMID 20936779]; AR (BioGRID) [PMID 35785414]; ARFGEF2 (HPRD) [PMID 12759374, 15125634]; ARHGEF12 (IntAct/BioGRID) [PMID 26496610]; ARHGEF28 (IntAct) [PMID 32203420]; ARHGEF4 (BioGRID) [PMID 32203420]; ATG16L1 (BioGRID) [PMID 30196744]; ATM (BioGRID) [PMID 17478428]; ATRX (IntAct) [PMID 20159591]; AXL (IntAct/BioGRID) [PMID 35384245]; AZGP1 (BioGRID) [PMID 31010829]; BAP1 (BioGRID) [PMID 35446349]; BAZ1A (BioGRID) [PMID 35831314]; BECN1 (IntAct/BioGRID) [PMID 20562859].
SMC3 interacts with BET1 (IntAct/BioGRID) [PMID 29568061]; BIRC3 (BioGRID) [PMID 30948266]; BRCA1 (BioGRID) [PMID 25184681, 26831064]; BRCA2 (IntAct/BioGRID) [PMID 22293751]; BRD4 (BioGRID) [PMID 32416067]; BRD7 (BioGRID) [PMID 30940648]; C9orf78 (BioGRID) [PMID 35241646]; CAD (BioGRID) [PMID 31010829]; CALML5 (BioGRID) [PMID 31010829]; CAMK2D (IntAct) [PMID 29426014]; CAMKK2 (IntAct/BioGRID) [PMID 20562859]; CASP4 (IntAct/BioGRID) [PMID 17353931]; CBX4 (IntAct) [PMID 21282530]; CCDC8 (BioGRID) [PMID 24711643]; CCNF (BioGRID) [PMID 36114006]; CD274 (BioGRID) [PMID 36376293]; CDC34 (BioGRID) [PMID 29564676]; CDC5L (IntAct/BioGRID) [PMID 20467437]; CDCA5 (IntAct/DIP/BioGRID/HPRD) [PMID 15837422, 17349791, 21111234, 22885700, 23901111, 26186194 and 3 more]; CDK2 (BioGRID) [PMID 21319273]; CDK4 (IntAct/BioGRID) [PMID 17353931]; CDK8 (BioGRID) [PMID 20720539]; CDK9 (BioGRID) [PMID 27684187]; CDSN (BioGRID) [PMID 31010829]; CEP170 (IntAct/BioGRID) [PMID 26496610].
SMC3 interacts with CEP63 (IntAct/BioGRID) [PMID 17043677, 31413325]; CFDP1 (IntAct/BioGRID) [PMID 24981860]; CFH (BioGRID) [PMID 34943047]; CFTR (IntAct) [PMID 36012204]; CHD3 (BioGRID) [PMID 28977666, 35831314]; CHD4 (BioGRID) [PMID 28977666]; CHEK2 (IntAct/BioGRID) [PMID 23178491]; CHMP4B (IntAct/BioGRID) [PMID 26496610]; CIC (BioGRID) [PMID 29844126]; CIT (BioGRID) [PMID 31586073]; CITED1 (BioGRID) [PMID 33961781]; CKAP5 (BioGRID) [PMID 31010829]; CLTB (IntAct/BioGRID) [PMID 26496610]; COPB2 (BioGRID) [PMID 35831314]; COPE (BioGRID) [PMID 35831314]; COPG1 (BioGRID) [PMID 26344197, 35831314]; COPS5 (IntAct/BioGRID) [PMID 21145461]; COPS6 (IntAct/BioGRID) [PMID 21145461]; CSNK1A1 (BioGRID) [PMID 27684187]; CST9L (BioGRID) [PMID 33961781]; CTCF (BioGRID) [PMID 21880767]; CUL2 (IntAct/BioGRID) [PMID 21145461]; CUL3 (IntAct/BioGRID) [PMID 21145461, 35563538]; CUL4A (BioGRID) [PMID 32235678]; CUL7 (BioGRID) [PMID 24711643].
SMC3 interacts with DBN1 (BioGRID) [PMID 31010829]; DCAF15 (BioGRID) [PMID 31452512]; DDRGK1 (BioGRID) [PMID 32807901]; DDX47 (BioGRID) [PMID 31010829]; DDX60 (BioGRID) [PMID 31010829]; DISC1 (IntAct/BioGRID) [PMID 17043677, 31413325]; DLD (IntAct/BioGRID) [PMID 29128334]; DMBT1 (BioGRID) [PMID 31010829]; DNAJA2 (BioGRID) [PMID 26344197]; DOT1L (BioGRID) [PMID 35850772]; DUSP14 (HPRD) [PMID 17112726, 17113138, 17349791]; DYNC1H1 (BioGRID) [PMID 31010829]; E2F1 (BIND) [PMID 12808131]; EED (BioGRID) [PMID 24457600]; EEF1A1 (BioGRID) [PMID 31010829]; EEF1AKMT3 (BioGRID) [PMID 23349634]; EFTUD2 (BioGRID) [PMID 28515276, 31010829]; EGFR (BioGRID) [PMID 24797263]; EGLN3 (BioGRID) [PMID 26972000]; EMC1 (BioGRID) [PMID 27342126]; EN1 (IntAct/BioGRID) [PMID 35140242]; ENO1 (BioGRID) [PMID 31010829]; EP300 (BioGRID) [PMID 33742100]; EPHA1 (IntAct/BioGRID) [PMID 35384245]; EPS15L1 (IntAct/BioGRID) [PMID 27173435].
SMC3 interacts with ESCO2 (BioGRID) [PMID 30779731]; ESR1 (BioGRID) [PMID 20348541]; ESR2 (BioGRID) [PMID 29509190]; ETV3 (IntAct/BioGRID) [PMID 35140242]; EVI2B (IntAct/BioGRID) [PMID 30021884]; EZH2 (BioGRID) [PMID 36517590]; FAM76A (IntAct/BioGRID) [PMID 30021884]; FANCD2 (BioGRID) [PMID 31180492]; FBXO25 (BioGRID) [PMID 20473970]; FBXO6 (BioGRID) [PMID 22268729]; FEV (IntAct/BioGRID) [PMID 35140242]; FEZ1 (BioGRID/HPRD) [PMID 16484223]; FEZ2 (BioGRID) [PMID 16484223]; FGD1 (BioGRID) [PMID 32203420]; FGFR3 (IntAct/BioGRID) [PMID 35384245]; FLT3 (IntAct/BioGRID) [PMID 35384245]; FLT4 (IntAct/BioGRID) [PMID 35384245]; FNDC3A (IntAct/BioGRID) [PMID 26496610]; FOXB1 (IntAct/BioGRID) [PMID 25609649]; FOXC1 (BioGRID) [PMID 34551306]; FOXG1 (IntAct/BioGRID) [PMID 25609649]; FOXJ2 (IntAct/BioGRID) [PMID 25609649]; FOXL1 (IntAct/BioGRID) [PMID 25609649]; FOXP3 (IntAct/BioGRID) [PMID 25609649]; FRZB (IntAct/BioGRID) [PMID 30021884].
SMC3 interacts with FTL (BioGRID) [PMID 33961781]; GAPDH (BioGRID) [PMID 31010829]; GATA4 (BioGRID) [PMID 35182466]; GCN1 (BioGRID) [PMID 31010829]; GLDC (BioGRID) [PMID 34244482]; GNA13 (BioGRID) [PMID 33961781]; GNL3L (IntAct/BioGRID) [PMID 26496610]; GOLGA2 (IntAct/BioGRID) [PMID 29568061]; GPATCH2 (IntAct/BioGRID) [PMID 30021884]; GPR142 (BioGRID) [PMID 31010829]; GTF3C1 (BioGRID) [PMID 31010829]; GTF3C3 (BioGRID) [PMID 31010829]; GTF3C4 (IntAct/BioGRID) [PMID 27173435]; H2AX (BioGRID) [PMID 26095369]; H3-3A (BioGRID) [PMID 36089195]; H3-3B (BioGRID) [PMID 36089195]; H3C1 (IntAct/BioGRID) [PMID 26527279, 29568061, 36089195]; H3C10 (IntAct/BioGRID) [PMID 26527279, 29568061, 36089195]; H3C11 (IntAct/BioGRID) [PMID 26527279, 29568061, 36089195]; H3C12 (IntAct/BioGRID) [PMID 26527279, 29568061, 36089195]; H3C2 (IntAct/BioGRID) [PMID 26527279, 29568061, 36089195]; H3C3 (IntAct/BioGRID) [PMID 26527279, 29568061, 36089195]; H3C4 (IntAct/BioGRID) [PMID 26527279, 29568061, 36089195]; H3C6 (IntAct/BioGRID) [PMID 26527279, 29568061, 36089195]; H3C7 (IntAct/BioGRID) [PMID 26527279, 29568061, 36089195].
SMC3 interacts with H3C8 (IntAct/BioGRID) [PMID 26527279, 29568061, 36089195]; HAND2 (BioGRID) [PMID 31010829]; HDAC1 (BioGRID) [PMID 35831314]; HDAC11 (IntAct/BioGRID) [PMID 23752268]; HDAC2 (BioGRID) [PMID 12198550, 35831314]; HDAC5 (BioGRID) [PMID 21081666]; HDAC8 (IntAct/BioGRID) [PMID 23752268]; HDAC9 (IntAct/BioGRID) [PMID 23752268]; HDGF (IntAct/BioGRID) [PMID 21907836]; HELLS (BioGRID) [PMID 31010829]; HERC2 (IntAct/BioGRID) [PMID 26496610]; HIP1R (BioGRID) [PMID 31010829]; HLA-B (IntAct) [PMID 17353931]; HNF4A (BIND/IntAct/BioGRID) [PMID 14988562, 35140242]; HNRNPH1 (BioGRID) [PMID 31010829]; HNRNPM (BioGRID) [PMID 22939629]; HNRNPU (BioGRID) [PMID 31010829]; HOOK2 (IntAct) [PMID 34882091]; HSP90B1 (BioGRID) [PMID 35831314]; HSPA8 (BioGRID) [PMID 31010829]; INS (BioGRID) [PMID 32457219]; INTS1 (BioGRID) [PMID 31010829]; IQGAP1 (IntAct/BioGRID) [PMID 26496610, 31010829]; IVNS1ABP (IntAct/BioGRID) [PMID 27173435]; JUN (IntAct) [PMID 25609649].
SMC3 interacts with KBTBD4 (BioGRID) [PMID 33417871]; KIF14 (BioGRID) [PMID 31586073]; KIF3A (HPRD) [PMID 9506951]; KIF3B (HPRD) [PMID 9506951]; KIFAP3 (BioGRID/HPRD) [PMID 9506951]; KLF12 (IntAct/BioGRID) [PMID 35140242]; KLF16 (IntAct/BioGRID) [PMID 35140242]; KLF8 (IntAct/BioGRID) [PMID 35140242]; KPNB1 (BioGRID) [PMID 26344197]; KPRP (BioGRID) [PMID 31010829]; LGALS7 (BioGRID) [PMID 31010829]; LGALS7B (BioGRID) [PMID 31010829]; LGALS9 (BioGRID) [PMID 31995728]; LHX1 (IntAct/BioGRID) [PMID 35140242]; LHX2 (IntAct/BioGRID) [PMID 35140242]; LHX3 (IntAct/BioGRID) [PMID 35140242]; LMBR1L (BioGRID) [PMID 31073040]; LYZ (BioGRID) [PMID 31010829]; MAD2L2 (BioGRID) [PMID 30154076]; MAGED1 (IntAct/BioGRID) [PMID 17353931]; MAP1LC3B (BioGRID) [PMID 33545068]; MAP2K2 (BioGRID) [PMID 33961781]; MAPRE2 (BioGRID) [PMID 26344197, 35831314]; MAPT (BioGRID) [PMID 36634849]; MATR3 (BioGRID) [PMID 29511296, 31010829].
SMC3 interacts with MBD2 (BioGRID) [PMID 35831314]; MBD3 (BioGRID) [PMID 35831314]; MCC (IntAct) [PMID 17353931]; MCM2 (IntAct/BioGRID) [PMID 27173435]; MCM4 (IntAct/BioGRID) [PMID 27173435]; MCM6 (IntAct/BioGRID) [PMID 27173435]; MCMBP (IntAct) [PMID 22540012, 24299456]; MDM2 (IntAct) [PMID 20195357]; MDN1 (BioGRID) [PMID 31010829]; MECOM (BioGRID) [PMID 23858473]; MECP2 (BioGRID) [PMID 22615490]; MEN1 (BioGRID) [PMID 35850772]; MEPCE (BioGRID) [PMID 29845934]; MERTK (IntAct/BioGRID) [PMID 35384245]; MESP1 (BioGRID) [PMID 36413948]; MEX3C (IntAct) [PMID 22863774]; MGA (BioGRID) [PMID 31010829]; MKI67 (BioGRID) [PMID 31010829]; MKRN1 (BioGRID) [PMID 32460013]; MMS19 (BioGRID) [PMID 22678362]; MOB3C (BioGRID) [PMID 37536630]; MSANTD3 (IntAct/BioGRID) [PMID 30021884]; MSH2 (BioGRID) [PMID 31010829]; MSH6 (BioGRID) [PMID 26344197]; MST1R (IntAct/BioGRID) [PMID 35384245].
SMC3 interacts with MTA1 (BioGRID) [PMID 35831314]; MTA2 (BioGRID) [PMID 35831314]; MTNR1B (IntAct/BioGRID) [PMID 26514267]; MXD1 (BioGRID/HPRD) [PMID 9528857]; MXD3 (BioGRID) [PMID 9528857]; MXD4 (BioGRID) [PMID 9528857]; MXI1 (BioGRID/HPRD) [PMID 9528857]; MYB (IntAct/BioGRID) [PMID 35140242]; MYC (IntAct/BioGRID) [PMID 17353931, 29467282, 36424410]; MYH11 (IntAct/BioGRID) [PMID 30021884]; MYOF (BioGRID) [PMID 31010829]; NANOG (BioGRID) [PMID 26687479]; NAT10 (BioGRID) [PMID 31010829]; NCL (BioGRID) [PMID 27049334, 31010829]; NDC80 (IntAct) [PMID 23361318]; NDN (BioGRID) [PMID 32529326]; NEK4 (IntAct/BioGRID) [PMID 32707033]; NEK6 (IntAct/BioGRID) [PMID 17353931]; NEURL4 (IntAct/BioGRID) [PMID 26496610]; NF2 (BioGRID) [PMID 26549023]; NFATC1 (IntAct/BioGRID) [PMID 25609649]; NFIX (IntAct/BioGRID) [PMID 35140242]; NGB (BioGRID) [PMID 31405213]; NIPBL (BioGRID) [PMID 20720539, 31010829]; NOP2 (BioGRID) [PMID 31010829].
SMC3 interacts with NOTCH1 (IntAct/BioGRID) [PMID 23022380]; NR2C2 (BioGRID) [PMID 30463901]; NSMCE2 (BioGRID) [PMID 22751501]; NTRK1 (BioGRID) [PMID 25921289]; NUMA1 (BioGRID/HPRD) [PMID 11590136]; NUP98 (DIP) [PMID 18832153]; NUPR1 (BioGRID) [PMID 32780723]; OBSL1 (BioGRID) [PMID 24711643]; OTUD4 (BioGRID) [PMID 31010829]; PAX6 (IntAct/BioGRID) [PMID 35140242]; PAXIP1 (BioGRID) [PMID 17925232]; PBRM1 (BioGRID) [PMID 31010829]; PCBP1 (BioGRID) [PMID 27684187]; PDCD11 (BioGRID) [PMID 31010829]; PDS5A (IntAct/BioGRID/HPRD) [PMID 11590136, 15855230, 17113138, 17349791, 19906707, 21111234 and 2 more]; PDS5B (IntAct/BioGRID/HPRD) [PMID 15855230, 17113138, 17349791, 22293751, 26344197, 26496610 and 1 more]; PHB1 (BioGRID) [PMID 27025967]; PHF5A (BioGRID) [PMID 35831314]; PI4KB (BioGRID) [PMID 35831314]; PINK1 (BioGRID) [PMID 31300519]; PLCH1 (BioGRID) [PMID 35831314]; PLEC (BioGRID) [PMID 31010829]; PLEKHA4 (BioGRID) [PMID 31091453]; PLIN4 (BioGRID) [PMID 26344197]; PLK1 (BioGRID) [PMID 26344197].
SMC3 interacts with PMS1 (BioGRID) [PMID 17148452]; POLR1A (BioGRID) [PMID 35831314]; POLR2A (BioGRID) [PMID 21880767]; POU5F1 (BioGRID) [PMID 26687479]; PPIE (BioGRID) [PMID 24981860]; PRKDC (BioGRID) [PMID 31010829]; PRMT1 (BioGRID) [PMID 34728620]; PRPF31 (BioGRID) [PMID 31010829]; PRPF6 (BioGRID) [PMID 31010829]; PRR12 (BioGRID) [PMID 31010829]; PRX (IntAct/BioGRID) [PMID 30021884]; PSD3 (BioGRID) [PMID 31010829]; PSMA1 (IntAct/BioGRID) [PMID 29568061]; PSMA5 (BioGRID) [PMID 34831298]; PSMC2 (IntAct/BioGRID) [PMID 26186194, 28514442, 33961781]; PSMD1 (BioGRID) [PMID 31010829]; PTPMT1 (BioGRID) [PMID 28675297]; PWP2 (BioGRID) [PMID 31010829]; RAB11A (IntAct/BioGRID) [PMID 29568061]; RAB9A (IntAct/BioGRID) [PMID 29568061]; RAD21 (IntAct/DIP/BioGRID/HPRD) [PMID 10931856, 11590136, 15737063, 15855230, 16802858, 17112726 and 19 more]; RAE1 (IntAct/DIP/BioGRID) [PMID 18832153]; RALA (IntAct/BioGRID) [PMID 30021884]; RBBP4 (BioGRID) [PMID 35831314]; RBBP7 (BioGRID) [PMID 35831314].
SMC3 interacts with RBM10 (BioGRID) [PMID 31010829]; RBM15 (BioGRID) [PMID 31010829]; RBM39 (BioGRID) [PMID 28302793, 31010829]; REC8 (IntAct/BioGRID/HPRD) [PMID 12759374, 24981860, 33961781]; RECQL4 (BioGRID) [PMID 29229926]; RIGI (BioGRID) [PMID 32513696]; RING1 (BioGRID) [PMID 36413948]; RIOK1 (BioGRID) [PMID 21081503]; RIPK4 (IntAct/BioGRID) [PMID 26972000]; RNF126 (BioGRID) [PMID 26508657]; RNF2 (BioGRID) [PMID 24457600]; RORA (BioGRID) [PMID 31010829]; ROS1 (IntAct/BioGRID) [PMID 35384245]; RPA1 (BioGRID) [PMID 24332808]; RPA2 (BioGRID) [PMID 24332808]; RPA3 (BioGRID) [PMID 24332808]; RPGR (BioGRID/HPRD) [PMID 16043481]; RPGRIP1L (IntAct/BioGRID) [PMID 26638075]; RPL11 (BioGRID) [PMID 31010829]; RPL14 (BioGRID) [PMID 31010829]; RPL37A (IntAct/BioGRID) [PMID 26496610]; SDF4 (IntAct/BioGRID) [PMID 26186194, 28514442]; SDHA (IntAct/BioGRID) [PMID 29128334]; SERPINB12 (BioGRID) [PMID 31010829]; SETD1A (BioGRID) [PMID 29474905].
SMC3 interacts with SF3B1 (BioGRID) [PMID 31010829]; SF3B3 (BioGRID) [PMID 26344197, 31010829]; SFPQ (BioGRID) [PMID 22939629]; SFXN1 (IntAct/BioGRID) [PMID 29568061]; SGO1 (DIP) [PMID 23242214]; SIRT6 (BioGRID) [PMID 24169447]; SLX4 (BioGRID) [PMID 37071664]; SMARCA2 (BioGRID) [PMID 26344197]; SMARCA4 (BioGRID) [PMID 26344197]; SMARCA5 (BioGRID) [PMID 12198550, 35831314]; SMARCAD1 (BioGRID) [PMID 21549307]; SMC1A (IntAct/DIP/BioGRID/HPRD) [PMID 9789013, 10931856, 11590136, 11877376, 12759374, 17112726 and 17 more]; SMC1B (BioGRID) [PMID 12759374, 26344197]; SMC2 (IntAct/BioGRID) [PMID 26496610]; SNRNP200 (BioGRID) [PMID 31010829]; SNW1 (IntAct/BioGRID) [PMID 20467437]; SOX2 (IntAct/BioGRID) [PMID 23667531, 28794006, 35140242]; SPAG9 (IntAct/BioGRID) [PMID 27173435]; SRRM1 (BioGRID) [PMID 16159877]; SSB (BioGRID) [PMID 26344197]; SSU72 (IntAct/BioGRID) [PMID 20818333]; STAG1 (IntAct/DIP/BioGRID/HPRD) [PMID 10931856, 11076961, 11590136, 15855230, 17112726, 17113138 and 9 more]; STAG2 (IntAct/DIP/BioGRID/HPRD) [PMID 10931856, 11590136, 15737063, 15855230, 17113138, 17349791 and 14 more]; STAG3 (BioGRID) [PMID 11483963, 31010829]; STAU1 (BioGRID) [PMID 30948266].
SMC3 interacts with STIP1 (BioGRID) [PMID 33239621]; SUMO2 (BioGRID) [PMID 32786267]; SUPT5H (BioGRID) [PMID 21880767]; SUZ12 (BioGRID) [PMID 24457600]; SYCP3 (BioGRID/HPRD) [PMID 12759374]; TBC1D25 (IntAct/BioGRID) [PMID 30021884]; TEAD1 (IntAct/BioGRID) [PMID 35140242]; TEAD2 (IntAct/BioGRID) [PMID 25609649]; TENT5C (BioGRID) [PMID 32963011]; TERF2 (BioGRID) [PMID 20811636]; TGFB1 (BioGRID) [PMID 27684187]; TGOLN2 (IntAct/BioGRID) [PMID 29568061]; THRAP3 (BioGRID) [PMID 31010829]; TIPARP (BioGRID) [PMID 35439318]; TLX1 (IntAct/BioGRID) [PMID 35140242]; TMEM165 (IntAct/BioGRID) [PMID 26496610]; TMEM232 (IntAct/BioGRID) [PMID 30021884]; TOP2B (BioGRID) [PMID 31010829]; TPI1 (BioGRID) [PMID 31010829]; TRAF3IP1 (IntAct/BioGRID) [PMID 17043677, 31413325]; TRIM24 (BioGRID) [PMID 35803934]; TRIM28 (BioGRID) [PMID 29955894]; TRIM29 (BioGRID) [PMID 26095369]; TRIM33 (BioGRID) [PMID 36261009]; TRIM43 (BioGRID) [PMID 30420784].
SMC3 interacts with TRIM67 (BioGRID) [PMID 36215168]; TRIP4 (BioGRID) [PMID 27684187]; TRRAP (BioGRID) [PMID 31010829]; TUBA1A (IntAct/BioGRID) [PMID 29568061]; TUBA1B (BioGRID) [PMID 31010829]; TUBB (BioGRID) [PMID 11590136]; UBC (BioGRID) [PMID 31010829]; UBE2L6 (BioGRID) [PMID 27684187]; UBE2M (BioGRID) [PMID 28581483]; USP13 (IntAct/BioGRID) [PMID 19615732, 26496610, 31010829, 33334891]; USP15 (IntAct/BioGRID) [PMID 27173435]; USP37 (BioGRID) [PMID 26299517]; VIRMA (BioGRID) [PMID 29507755]; VPS52 (BioGRID) [PMID 31010829]; WAPL (IntAct/BioGRID) [PMID 17112726, 17113138, 17349791, 20360068, 21111234, 26496610 and 1 more]; WDR76 (BioGRID) [PMID 31353912]; WFDC5 (BioGRID) [PMID 19906707]; WRAP73 (IntAct) [PMID 17353931]; XIAP (BioGRID) [PMID 35831314]; XPC (BioGRID) [PMID 35831314]; XPO1 (BioGRID) [PMID 31010829]; YY1 (IntAct/BioGRID) [PMID 30021884]; ZBTB7A (BioGRID) [PMID 26446488]; ZC3H18 (BioGRID) [PMID 29298432]; ZDHHC5 (IntAct) [PMID 31402609].
SMC3 interacts with ZNF598 (BioGRID) [PMID 28685749]; ZRANB1 (BioGRID) [PMID 33853758, 35944360].
SMC3 is in a complex with BAZ1A (CORUM) [PMID 12198550]; CDCA5 (CORUM) [PMID 15837422]; CHD3 (CORUM) [PMID 12198550]; DDX11 (CORUM) [PMID 17105772]; HDAC1 (CORUM) [PMID 12198550]; HDAC2 (CORUM) [PMID 12198550]; MBD2 (CORUM) [PMID 12198550]; MBD3 (CORUM) [PMID 12198550]; MTA1 (CORUM) [PMID 12198550]; MTA2 (CORUM) [PMID 12198550]; PDS5A (CORUM) [PMID 15837422]; PDS5B (CORUM) [PMID 15837422]; RAD21 (IntAct/CORUM) [PMID 10931856, 11076961, 11250156, 12198550, 14681455, 15837422 and 4 more]; RAD21L1 (IntAct) [PMID 14681455, 24797474, 30479058, 32409525]; RBBP4 (CORUM) [PMID 12198550]; RBBP7 (CORUM) [PMID 12198550]; REC8 (IntAct) [PMID 14681455, 24797474, 30479058, 32409525]; SMARCA5 (CORUM) [PMID 12198550]; SMC1A (IntAct/CORUM) [PMID 9789013, 10931856, 11076961, 11250156, 12198550, 14681455 and 4 more]; SMC1B (IntAct) [PMID 14681455, 24797474, 30479058, 32409525]; STAG1 (IntAct/CORUM) [PMID 10931856, 11076961, 11250156, 12198550, 14681455, 32409525]; STAG2 (IntAct/CORUM) [PMID 10931856, 11076961, 11250156, 12198550, 14681455, 30479058 and 1 more]; STAG3 (IntAct) [PMID 14681455, 24797474, 30479058, 32409525].